# OSER1-DT

Organism: Homo sapiens
Source: Enrichr library lncHUB lncRNA Co-Expression
Set type: genes whose expression correlates most with the named gene across public RNA-seq samples
Resource: https://amp.pharm.mssm.edu/lnchub/

Genes (100):
ACYP2, APBB1, APC2, ARIH2OS, ARL3, ATAT1, ATP6V0E2, BAALC, BRD3OS, C12orf76, C18orf32, C3orf18, CACNG7, CAMLG, CASTOR3P, CDKL3, CLIP3, CNRIP1, COA5, CUEDC2, DCAKD, DNAJC18, EID2B, ENHO, FAM181B,
FAM229B, FBXO44, FEZ1, FIS1, FMC1, FXYD6, GABARAPL2, GDI1, GET1, GPM6A, HABP4, HIRIP3, HSD11B1L, ING4, IQCK, MCRIP1, MDP1, METRN, MIR9-1HG, MORN4, NIM1K, NKAIN4, PCDHGA1, PCDHGA10, PCDHGA11,
PCDHGA12, PCDHGA2, PCDHGA3, PCDHGA4, PCDHGA5, PCDHGA6, PCDHGA7, PCDHGA8, PCDHGA9, PCDHGB1, PCDHGB2, PCDHGB3, PCDHGB4, PCDHGB5, PCDHGB6, PCDHGB7, PCDHGC5, PEX12, POLR2F, POMGNT2, POMT1, POU6F1, PURG, PWWP3A, RAB41,
RFTN2, RNASEH2C, RND2, SCHIP1, SERP2, SHISA4, SMIM11, SMIM11B, SMIM45, SRRM5, TCEA2, THRA, TLCD5, TMEM240, TMEM42, TSC22D4, TTLL1, UBE2D4, UCK1, WBP2, ZNF32, ZNF34, ZNF821, ZNF843, ZNF853
